Set: hop
Organism: Homo sapiens
Source: Harmonizome dataset GeneRIF Biological Term Annotations
Set type: biological term
Association: gene-biological term associations from literature-supported statements describing functions of genes
Measurement: association by literature curation

Genes (13):
- CFTR (CF transmembrane conductance regulator)
- EPC1 (enhancer of polycomb 1)
- GRB2 (growth factor receptor bound protein 2)
- HOPX (HOP homeobox)
- HSP90AA1 (heat shock protein 90 alpha family class A member 1)
- HSPA1A (heat shock protein family A (Hsp70) member 1A)
- NEWENTRY
- NR3C1 (nuclear receptor subfamily 3 group C member 1)
- RHOC (ras homolog family member C)
- SOS1 (SOS Ras/Rac guanine nucleotide exchange factor 1)
- ST13 (ST13 Hsp70 interacting protein)
- STIP1 (stress induced phosphoprotein 1)
- STUB1 (STIP1 homology and U-box containing protein 1)
